Organism: Homo sapiens
Source: CellMarker 2.0
Tissue: Pancreas
Condition: Pancreatic Cancer

Marker genes (2):
- LGR5 (leucine rich repeat containing G protein-coupled receptor 5): experiment (PMID 23438436)
- NANOG (Nanog homeobox): experiment (PMID 23438436)

Cell type: Stem cell, Pancreas, Pancreatic Cancer
Cell Ontology: CL:0000034
Papers: LGR5 and Nanog identify stem cell signature of pancreas beta cells which initiate pancreatic cancer. Biochemical and biophysical research communications 2013 (PMID 23438436)
